ERCC3 (Homo sapiens): relations recorded in curated interaction databases

ERCC3 interacts with A2ML1 (BioGRID) [PMID 33961781]; ACAA2 (BioGRID) [PMID 33961781]; ACP3 (BioGRID) [PMID 33961781]; ADAMTS6 (BIND) [PMID 15893730]; ADAMTSL4 (IntAct/BioGRID) [PMID 32296183]; ALOX12B (BioGRID) [PMID 33961781]; ANXA8 (BioGRID) [PMID 33961781]; APC (BIND) [PMID 15893730]; APOA1 (BIND) [PMID 15893730]; AR (IntAct/BioGRID) [PMID 10734072, 21157430]; ARG1 (BioGRID) [PMID 33961781]; ATF2 (BIND) [PMID 15546613]; ATF7IP (BioGRID) [PMID 19106100]; ATM (BIND) [PMID 15893730]; AZGP1 (BioGRID) [PMID 33961781]; BCR (IntAct/BioGRID/HPRD) [PMID 9874796, 10403766, 17643375, 28514442, 33961781]; BIRC2 (BIND) [PMID 15893730]; BIRC3 (BIND) [PMID 15893730]; BLZF1 (IntAct/BioGRID) [PMID 32296183]; BNIP1 (BIND) [PMID 15893730]; BRD2 (BioGRID) [PMID 30554943]; BRD3 (BioGRID) [PMID 30554943]; BRD4 (BioGRID) [PMID 32416067]; BRD8 (BIND) [PMID 15893730]; BRDT (BioGRID) [PMID 30554943].
ERCC3 interacts with C1QTNF2 (BIND) [PMID 15893730]; C9orf78 (BioGRID) [PMID 35241646]; CALML3 (BioGRID) [PMID 33961781]; CAMK2A (BIND) [PMID 15893730]; CASP14 (BioGRID) [PMID 33961781]; CCNB1 (BIND) [PMID 15893730]; CCNC (BioGRID) [PMID 10993082]; CCND1 (BIND) [PMID 15893730]; CCNH (IntAct/DIP/BioGRID/HPRD) [PMID 8692842, 9118947, 10734143, 15220921, 17643375, 19172752 and 8 more]; CCNO (BIND) [PMID 15893730]; CD6 (BioGRID) [PMID 33961781]; CD82 (BIND) [PMID 15893730]; CDC42 (BioGRID) [PMID 10403766]; CDC7 (BioGRID) [PMID 35271311]; CDK12 (BioGRID) [PMID 36736316]; CDK7 (BIND/IntAct/BioGRID/HPRD) [PMID 8521393, 8692841, 8692842, 9130708, 10082552, 15220921 and 14 more]; CDK8 (BioGRID) [PMID 10993082]; CEP70 (IntAct/BioGRID) [PMID 25416956]; CEP76 (IntAct/BioGRID) [PMID 32296183]; CETN2 (BioGRID) [PMID 35271311]; COPS2 (BioGRID) [PMID 17438371]; COX11 (IntAct/BioGRID) [PMID 28514442, 33961781]; CPA4 (BioGRID) [PMID 33961781]; CPSF6 (BioGRID) [PMID 35831314]; CPSF7 (BioGRID) [PMID 35831314].
ERCC3 interacts with CREBBP (BioGRID) [PMID 35831314]; CRNN (BioGRID) [PMID 33961781]; CSF2 (BIND) [PMID 15893730]; CSTF3 (BIND) [PMID 15893730]; CTNNB1 (BIND) [PMID 15735679]; CTSD (BIND) [PMID 15893730]; CTSH (BioGRID) [PMID 33961781]; CTSV (BioGRID) [PMID 33961781]; DDB2 (BIND) [PMID 15893730]; DHX15 (DIP) [PMID 18562274]; DHX16 (BioGRID) [PMID 35831314]; DLG2 (BIND) [PMID 15893730]; DNAJA2 (BioGRID) [PMID 33961781]; DUSP1 (BIND) [PMID 15893730]; E2F1 (BIND/BioGRID) [PMID 9400991, 11799067, 15619620]; E2F3 (BIND) [PMID 11799067]; E2F4 (BIND) [PMID 11799067, 15525513, 15782160]; ECM1 (BioGRID) [PMID 33961781]; EFHC2 (IntAct) [PMID 31515488]; EGLN3 (BioGRID) [PMID 26972000]; EGR1 (BIND) [PMID 15893730]; EHD1 (BIND) [PMID 15893730]; ERCC2 (IntAct/DIP/BioGRID/HPRD) [PMID 8152490, 8652557, 8692841, 8692842, 9118947, 15220921 and 9 more]; ERCC5 (IntAct/DIP/BioGRID) [PMID 8652557, 17643375, 28514442, 33961781]; ERCC6 (BioGRID) [PMID 16916636].
ERCC3 interacts with ERCC8 (BIND) [PMID 15893730]; ESR1 (BIND/IntAct/BioGRID) [PMID 15345050, 31527615]; EVPL (BioGRID) [PMID 33961781]; FAM50A (BioGRID) [PMID 35831314]; FGF1 (BIND) [PMID 15893730]; FGF4 (BIND) [PMID 15893730]; FGFR4 (BIND) [PMID 15893730]; FGL1 (IntAct/BioGRID) [PMID 26186194, 28514442, 33961781]; FLG (BioGRID) [PMID 33961781]; FLI1 (BIND) [PMID 15893730, 16007217]; FLRT1 (BIND) [PMID 15893730]; FOSL1 (BIND) [PMID 15893730]; FOXD1 (BIND) [PMID 15893730]; FOXO3 (BIND) [PMID 15688014]; FST (BIND) [PMID 15893730]; FXR1 (IntAct) [PMID 32296183]; GAL (BIND) [PMID 15893730]; GALNT10 (BIND) [PMID 15893730]; GCN1 (BioGRID) [PMID 17643375]; GDPD3 (BioGRID) [PMID 33961781]; GLRX (BIND) [PMID 15893730]; GLUL (BioGRID) [PMID 33961781]; GM2A (BioGRID) [PMID 33961781]; GOLGA2 (IntAct/BioGRID) [PMID 21516116]; GSDMA (BioGRID) [PMID 33961781].
ERCC3 interacts with GSTP1 (BIND) [PMID 15893730]; GTF2A1 (IntAct/DIP) [PMID 27193682, 33707221]; GTF2A2 (IntAct/DIP) [PMID 27193682, 33707221]; GTF2B (IntAct/DIP) [PMID 18562274, 27193682, 33707221]; GTF2E1 (IntAct/DIP/BioGRID/HPRD) [PMID 7926747, 8152490, 25492609, 27193682, 33707221]; GTF2E2 (IntAct/DIP/BioGRID/HPRD) [PMID 7926747, 8152490, 27193682, 33707221, 35831314]; GTF2F1 (IntAct/DIP/BioGRID) [PMID 24981860, 27193682, 33707221, 35831314]; GTF2F2 (IntAct/DIP) [PMID 18562274, 27193682, 33707221]; GTF2H1 (BIND/IntAct/DIP/BioGRID/HPRD) [PMID 8652557, 8692841, 8692842, 9118947, 9130708, 9173976 and 16 more]; GTF2H2 (IntAct/DIP/BioGRID/HPRD) [PMID 8194529, 8652557, 8692841, 8692842, 9118947, 10924514 and 14 more]; GTF2H2C (IntAct/BioGRID) [PMID 24981860, 26186194, 26344197, 28514442, 33961781, 35831314]; GTF2H2C_2 (IntAct/BioGRID) [PMID 24981860, 26186194, 26344197, 28514442, 33961781, 35831314]; GTF2H3 (IntAct/DIP/BioGRID/HPRD) [PMID 8194529, 8652557, 8692841, 8692842, 9118947, 15220921 and 11 more]; GTF2H4 (IntAct/DIP/BioGRID/HPRD) [PMID 8692842, 9118947, 15220921, 19172752, 22939629, 24981860 and 8 more]; GTF2H5 (IntAct/DIP/BioGRID) [PMID 15220921, 16669699, 19172752, 24981860, 26340423, 26496610 and 4 more]; HAVCR1 (BIND) [PMID 15893730]; HBB (BIND) [PMID 15893730]; HBE1 (BIND) [PMID 15893730]; HDAC3 (BIND) [PMID 15893730]; HDLBP (BioGRID) [PMID 36244648]; HERC4 (BioGRID) [PMID 35831314]; HIF1A (BIND) [PMID 15780936]; IFITM2 (HPRD) [PMID 15220921]; IGF2 (BIND) [PMID 15893730]; IGF2-AS (BIND) [PMID 15893730].
ERCC3 interacts with IL3 (BIND) [PMID 15893730]; IL4 (BIND) [PMID 15893730]; IL5 (BIND) [PMID 15893730]; IL9 (BIND) [PMID 15893730]; IMPA2 (BioGRID) [PMID 33961781]; INTS1 (DIP) [PMID 18562274]; INTS10 (DIP) [PMID 18562274]; INTS12 (DIP) [PMID 18562274]; INTS2 (DIP) [PMID 18562274]; INTS6 (DIP) [PMID 18562274]; IRF1 (BIND) [PMID 15893730]; IVL (BioGRID) [PMID 33961781]; JUN (BIND) [PMID 15546613]; JUP (BioGRID) [PMID 33961781]; KPNA3 (IntAct/BioGRID) [PMID 21988832, 32296183]; KPRP (BioGRID) [PMID 33961781]; LCN2 (BioGRID) [PMID 33961781]; LGALS7 (BioGRID) [PMID 33961781]; LGALS7B (BioGRID) [PMID 33961781]; LMO1 (BIND) [PMID 15893730]; LRRC41 (IntAct/BioGRID) [PMID 28514442, 33961781]; LZTS2 (IntAct/BioGRID) [PMID 28514442, 33961781]; MAGED1 (IntAct/BioGRID) [PMID 32296183]; MAP3K1 (BIND) [PMID 15893730]; MBD1 (BIND) [PMID 14633992].
ERCC3 interacts with MBD2 (BIND) [PMID 14633992]; MBD3 (BIND) [PMID 14633992]; MCC (BioGRID) [PMID 33961781]; MCF2 (BioGRID) [PMID 10403766]; MECP2 (BIND) [PMID 14633992]; MED10 (IntAct) [PMID 33707221]; MED11 (IntAct) [PMID 33707221]; MED14 (IntAct) [PMID 33707221]; MED15 (IntAct) [PMID 33707221]; MED16 (IntAct) [PMID 33707221]; MED17 (IntAct/DIP) [PMID 18562274, 33707221]; MED18 (IntAct) [PMID 33707221]; MED19 (IntAct) [PMID 33707221]; MED20 (IntAct) [PMID 33707221]; MED21 (IntAct) [PMID 33707221]; MED22 (IntAct) [PMID 33707221]; MED23 (IntAct) [PMID 33707221]; MED24 (IntAct) [PMID 33707221]; MED25 (IntAct) [PMID 33707221]; MED27 (IntAct/DIP) [PMID 18562274, 33707221]; MED28 (IntAct) [PMID 33707221]; MED29 (IntAct) [PMID 33707221]; MED30 (IntAct) [PMID 33707221]; MED31 (IntAct) [PMID 33707221]; MED4 (IntAct/BioGRID) [PMID 25281560, 33707221].
ERCC3 interacts with MED6 (IntAct) [PMID 33707221]; MED7 (IntAct) [PMID 33707221]; MED8 (IntAct) [PMID 33707221]; MED9 (IntAct) [PMID 33707221]; MEN1 (BIND) [PMID 15893730]; MKI67 (IntAct/BioGRID) [PMID 26949251]; MLF1 (IntAct) [PMID 25036637]; MLF2 (IntAct) [PMID 25036637]; MMP1 (BIND) [PMID 15893730]; MMS19 (BioGRID) [PMID 11071939]; MNAT1 (IntAct/BioGRID/HPRD) [PMID 8692841, 8692842, 9118947, 15220921, 17643375, 26340423 and 5 more]; MRE11 (BioGRID) [PMID 35831314]; MRPL23 (BIND) [PMID 15893730]; MSANTD2 (BioGRID) [PMID 21988832]; MSX2 (BIND) [PMID 15893730]; MYC (BIND/IntAct/BioGRID) [PMID 15780936, 17314511, 29467282, 33381997]; NCAM1 (BIND) [PMID 15893730]; NCCRP1 (BioGRID) [PMID 33961781]; NELFA (DIP) [PMID 18562274]; NELFB (DIP) [PMID 18562274]; NELFCD (DIP) [PMID 18562274]; NELFE (DIP) [PMID 18562274]; NEURL4 (IntAct) [PMID 29426014]; NFATC2 (BioGRID) [PMID 27637333]; NPM1 (BIND) [PMID 15893730].
ERCC3 interacts with NSUN2 (IntAct/BioGRID) [PMID 28514442, 33961781]; NUDT21 (BioGRID) [PMID 35831314]; NUP98 (BIND) [PMID 15893730]; NUPR1 (BioGRID) [PMID 32780723]; NXF1 (BioGRID) [PMID 22658674]; P4HA2 (BIND) [PMID 15893730]; PABPC1 (IntAct) [PMID 26496610]; PC (BIND) [PMID 15893730]; PCBP1 (BioGRID) [PMID 27684187]; PCDHGA7 (BIND) [PMID 15893730]; PCF11 (BioGRID) [PMID 35831314]; PDLIM4 (BIND) [PMID 15893730]; PDP1 (BioGRID) [PMID 35831314]; PLBD1 (BioGRID) [PMID 33961781]; PLEKHA4 (BioGRID) [PMID 31091453]; PLEKHB1 (BIND) [PMID 15893730]; PML (BioGRID) [PMID 34795231]; POF1B (BioGRID) [PMID 33961781]; POLR2A (BIND/IntAct/DIP/BioGRID) [PMID 15899964, 16916636, 18562274, 27193682, 32355176, 33707221 and 1 more]; POLR2B (IntAct/DIP/BioGRID) [PMID 18562274, 27193682, 33707221, 35831314]; POLR2C (IntAct/DIP/BioGRID) [PMID 18562274, 27193682, 33707221]; POLR2D (IntAct/DIP) [PMID 27193682, 33707221]; POLR2E (IntAct/DIP) [PMID 18562274, 27193682, 33707221]; POLR2F (IntAct/DIP) [PMID 27193682, 33707221]; POLR2G (IntAct/DIP) [PMID 27193682, 33707221].
ERCC3 interacts with POLR2H (IntAct/DIP/BioGRID) [PMID 18562274, 27193682, 33707221, 35831314]; POLR2I (IntAct/DIP) [PMID 27193682, 33707221]; POLR2J (IntAct/DIP) [PMID 18562274, 27193682, 33707221]; POLR2K (IntAct/DIP) [PMID 27193682, 33707221]; POLR2L (IntAct/DIP) [PMID 27193682, 33707221]; POU4F3 (BIND) [PMID 15893730]; PPIE (BioGRID) [PMID 27684187]; PRCP (BIND) [PMID 15893730]; PRDM11 (IntAct/BioGRID) [PMID 24981860]; PRKN (BioGRID) [PMID 35509820]; PRMT2 (BioGRID) [PMID 24981860]; PRMT5 (DIP) [PMID 18562274]; PSMC5 (IntAct/BioGRID/HPRD) [PMID 9173976]; PTBP1 (BioGRID) [PMID 35831314]; PYGM (BIND) [PMID 15893730]; RAD23B (IntAct) [PMID 10734143]; RAD50 (BIND) [PMID 15893730]; RAD52 (DIP/BioGRID/HPRD) [PMID 12372413]; RAF1 (BioGRID) [PMID 36244648]; RASGRP2 (BIND) [PMID 15893730]; RBL1 (BIND) [PMID 15893730]; RBL2 (BIND) [PMID 15525513]; RECQL5 (DIP) [PMID 18562274]; RELA (BIND) [PMID 15893730]; RHOBTB3 (BIND) [PMID 15893730].
ERCC3 interacts with ROPN1 (IntAct/BioGRID) [PMID 32296183]; RRM1 (BIND) [PMID 15893730]; S100A2 (BioGRID) [PMID 33961781]; S100A7 (BioGRID) [PMID 33961781]; S100A7A (BioGRID) [PMID 33961781]; S100A8 (BioGRID) [PMID 33961781]; S100A9 (BioGRID) [PMID 33961781]; S100P (BioGRID) [PMID 33961781]; SEC24C (BioGRID) [PMID 35831314]; SERPINB3 (BioGRID) [PMID 33961781]; SERPINB4 (BioGRID) [PMID 33961781]; SF1 (BIND) [PMID 15893730]; SIRT6 (BioGRID) [PMID 34244565]; SIX5 (BioGRID) [PMID 22939629]; SLC1A2 (BIND) [PMID 15893730]; SLC22A4 (BIND) [PMID 15893730]; SLC22A5 (BIND) [PMID 15893730]; SLC3A2 (BIND) [PMID 15893730]; SLC6A5 (BIND) [PMID 15893730]; SMAD2 (IntAct) [PMID 20195357]; SMARCB1 (BioGRID) [PMID 35831314]; SNW1 (IntAct/BioGRID) [PMID 32296183]; SP1 (BIND) [PMID 15780936]; SPI1 (BIND) [PMID 15893730]; SPTA1 (BioGRID) [PMID 16889989].
ERCC3 interacts with SRPK2 (IntAct/BioGRID) [PMID 23602568]; STAU1 (BioGRID) [PMID 36232890]; STUB1 (IntAct) [PMID 25036637]; SUGT1 (IntAct) [PMID 25036637]; SUPT5H (DIP) [PMID 18562274]; SUPT6H (DIP) [PMID 18562274]; SYT8 (BIND) [PMID 15893730]; TAF1 (BIND) [PMID 15899964, 15988478]; TAF7 (BIND) [PMID 15893730]; TBP (IntAct/DIP) [PMID 27193682, 33707221]; TCEA1 (IntAct/DIP/BioGRID) [PMID 18562274, 27193682, 35831314]; TCF7 (BIND) [PMID 15893730]; TCN1 (BIND) [PMID 15893730]; TGM1 (BioGRID) [PMID 33961781]; TJP1 (BioGRID) [PMID 35831314]; TMEM41B (BIND) [PMID 15893730]; TP53 (BIND/BioGRID/HPRD) [PMID 7663514, 8612585, 12379483, 15780936, 16009130, 32807901 and 1 more]; TP53BP1 (IntAct/BioGRID) [PMID 29656893]; TRIM14 (IntAct/BioGRID) [PMID 32296183]; TRIM25 (BioGRID) [PMID 29117863]; TRIM27 (IntAct/BioGRID) [PMID 31515488, 32296183]; TRIM5 (BIND) [PMID 15893730]; TRIM6 (BIND) [PMID 15893730]; TRIM67 (BioGRID) [PMID 36215168]; TSPAN32 (BIND) [PMID 15893730].
ERCC3 interacts with TUBG1 (BioGRID) [PMID 20208140]; TYMP (BioGRID) [PMID 33961781]; U2AF2 (BioGRID) [PMID 35831314]; UBXN7 (BioGRID) [PMID 26389662, 33381997]; UNC45A (BioGRID) [PMID 35831314]; USP7 (IntAct/BioGRID) [PMID 28514442, 33961781]; UVRAG (BIND) [PMID 15893730]; UVSSA (BioGRID) [PMID 22902626, 32355176]; VCP (BioGRID) [PMID 33381997]; WEE1 (BIND) [PMID 15893730]; XIAP (IntAct/BioGRID) [PMID 25416956, 31515488]; XPC (IntAct/DIP/BioGRID/HPRD) [PMID 10734143, 26278177, 34591642]; ZBTB10 (BioGRID) [PMID 30629181]; ZC2HC1A (BioGRID) [PMID 35831314]; ZCCHC10 (BioGRID) [PMID 33961781]; ZNF143 (IntAct/BioGRID) [PMID 28514442, 33961781]; ZNF366 (BIND) [PMID 15893730]; ZPR1 (BIND) [PMID 15893730]; ZRANB1 (BioGRID) [PMID 35944360]; ZSCAN1 (IntAct/BioGRID) [PMID 20211142].
ERCC3 is affected by tetra-mu3-sulfido-tetrairon (IntAct) [PMID 14681455, 15220921, 22572993, 27193682, 33211877].
ERCC3 is in a complex with BACH1 (CORUM) [PMID 16101586]; BRCA1 (CORUM) [PMID 9159119]; CAPRIN1 (CORUM) [PMID 11060040]; CCNC (CORUM) [PMID 9710619]; CCNH (IntAct/CORUM) [PMID 8692842, 9118947, 9852112, 14681455, 15220921, 22572993 and 2 more]; CDK7 (IntAct/CORUM) [PMID 8692842, 9118947, 9852112, 14681455, 15220921, 22572993 and 2 more]; CDK8 (CORUM) [PMID 9710619]; CLP1 (CORUM) [PMID 11060040]; CPSF3 (CORUM) [PMID 11060040]; CPSF6 (CORUM) [PMID 11060040]; CPSF7 (CORUM) [PMID 11060040]; CREBBP (CORUM) [PMID 9710619]; DHX16 (CORUM) [PMID 11060040]; ERCC2 (IntAct/CORUM) [PMID 8692842, 9118947, 9159119, 9305922, 9852112, 14681455 and 4 more]; GJB6 (CORUM) [PMID 16101586]; GTF2B (CORUM) [PMID 9159119, 9305922, 9710619]; GTF2E1 (CORUM) [PMID 9159119, 9305922]; GTF2E2 (CORUM) [PMID 9159119, 9305922]; GTF2F1 (CORUM) [PMID 9159119, 9305922, 9710619]; GTF2F2 (CORUM) [PMID 9159119, 9305922]; GTF2H1 (IntAct/CORUM) [PMID 8692842, 9118947, 9159119, 9305922, 9852112, 14681455 and 4 more]; GTF2H2 (IntAct/CORUM) [PMID 8692842, 9118947, 9159119, 9305922, 9852112, 14681455 and 4 more]; GTF2H3 (IntAct/CORUM) [PMID 8692842, 9118947, 9159119, 9305922, 9710619, 9852112 and 5 more]; GTF2H4 (IntAct/CORUM) [PMID 8692842, 9118947, 9159119, 9305922, 9852112, 11060040 and 5 more]; GTF2H5 (IntAct/CORUM) [PMID 8692842, 14681455, 15220921, 22572993, 27193682, 33211877].
ERCC3 is in a complex with KAT2B (CORUM) [PMID 9710619]; KLF10 (CORUM) [PMID 16101586]; MED21 (CORUM) [PMID 9159119, 9710619]; MNAT1 (IntAct/CORUM) [PMID 8692842, 9118947, 9852112, 14681455, 15220921, 22572993 and 2 more]; MRE11 (CORUM) [PMID 11060040]; MXI1 (CORUM) [PMID 16101586]; NUDT21 (CORUM) [PMID 11060040]; PCF11 (CORUM) [PMID 11060040]; POLR2A (CORUM) [PMID 9159119, 9305922, 9710619]; POLR2B (CORUM) [PMID 9159119, 9305922]; POLR2C (CORUM) [PMID 9159119, 9305922]; POLR2D (CORUM) [PMID 9159119, 9305922]; POLR2E (CORUM) [PMID 9159119, 9305922]; POLR2F (CORUM) [PMID 9159119, 9305922]; POLR2G (CORUM) [PMID 9159119, 9305922]; POLR2H (CORUM) [PMID 9159119, 9305922]; POLR2I (CORUM) [PMID 9159119, 9305922]; POLR2J (CORUM) [PMID 9159119, 9305922]; POLR2K (CORUM) [PMID 9159119, 9305922]; POLR2L (CORUM) [PMID 9159119, 9305922]; PSMC3 (CORUM) [PMID 16101586]; PTBP1 (CORUM) [PMID 11060040]; SFPQ (CORUM) [PMID 11060040]; SMAD9 (CORUM) [PMID 16101586]; SMARCA2 (CORUM) [PMID 9710619].
ERCC3 is in a complex with SMARCA4 (CORUM) [PMID 9710619]; SMARCB1 (CORUM) [PMID 9710619]; TBP (CORUM) [PMID 9159119, 9305922]; TGFBI (CORUM) [PMID 16101586]; TJP1 (CORUM) [PMID 11060040]; U2AF1 (CORUM) [PMID 11060040]; U2AF2 (CORUM) [PMID 11060040].